Slc41a1
Mus musculus, miEAA, miRTarBase mature

microRNAs (2):
mmu-miR-340-5p, mmu-miR-7b-5p
